protoporphyrinogen oxidase activity, oxygen as acceptor
Candidozyma auris, Gene Ontology annotations

Catalysis of the reaction: 3 O2 + protoporphyrinogen IX = 3 H2O2 + protoporphyrin IX.

Identifier: GO:0004729
Synonyms: oxygen-dependent protoporphyrinogen oxidase activity
Parent terms: is a oxidoreductase activity, acting on the CH-CH group of donors, oxygen as acceptor; is a protoporphyrinogen oxidase activity
Aspect: molecular function
Evidence codes: IEA electronic annotation

Genes annotated directly (1):
- CJI97_000326: enables, IEA
